microcephaly and chorioretinopathy 3
Rattus norvegicus, Alliance of Genome Resources disease annotations

A syndrome that is characterized by congenital microcephaly and chorioretinal dysplasia associated with poor vision and nystagmus and has material basis in compound heterozygous mutation in the TUBGCP4 gene.

Identifier: DOID:0080107
Synonyms: AUTOSOMAL RECESSIVE CHORIORETINOPATHY-MICROCEPHALY SYNDROME; MCCRP3; Microcephaly and Chorioretinopathy, Autosomal Recessive, 3; TUBGCP4-RELATED CONDITION; TUBGCP4-RELATED DISORDERS
Parent terms: is a autosomal recessive disease; is a Microcephaly and Chorioretinopathy
Evidence codes: IEA electronic annotation

Associated genes (1):
- Tubgcp4 (tubulin gamma complex component 4): implicated via orthology, IEA based on TUBGCP4 (Hsa)
